GO term: regulation of SA node cell action potential
Species: Mus musculus
Database: Gene Ontology annotations
Description: Any process that modulates the frequency, rate or extent of action potential creation, propagation or termination in an SA node cardiac myocyte. This typically occurs via modulation of the activity or expression of voltage-gated ion channels.
Identifier: GO:0098907
Synonyms: regulation of SA node cardiac muscle cell action potential; regulation of SAN cardiac muscle cell action potential; regulation of sinoatrial node cardiac muscle cell action potential
Parent terms: is a regulation of cell communication; is a regulation of cardiac muscle cell action potential
Regulates: regulates SA node cell action potential
Aspect: biological process
Evidence codes: IEA electronic annotation; IMP mutant phenotype; ISO sequence orthology

Genes annotated directly (3):
- Ank2 (ankyrin 2, brain): involved in, IMP PMID:12571597; ISO
- Ryr2 (ryanodine receptor 2, cardiac): involved in, IEA; ISO
- Tbx18 (T-box18): acts upstream of, ISO
